Organism: Homo sapiens
Source: Harmonizome dataset HPO Gene-Disease Associations
Set type: phenotype
Association: gene-phenotype associations by mapping disease genes to disease phenotypes
Measurement: association by data aggregation

Genes (22):
ADSL, BCAP31, DARS1, EIF2B1, EIF2B2, EIF2B3, EIF2B4, EIF2B5, GDAP1, GJC2, GLUL, PEX13, POLR3A, POLR3B, QARS, RMND1, SLC33A1, SNIP1, SOX10, SPTAN1, STXBP1, TUBB4A

Gene set: cns hypomyelination
Reduced amount of myelin in the central nervous system resulting from defective myelinogenesis. (Human Phenotype Ontology, HP_0003429)
Link: http://compbio.charite.de/hpoweb/showterm?id=HP:0003429
